# prostatic hypertrophy

Organism: Homo sapiens
Source: Rat Genome Database disease ontology annotations
Evidence codes: EXP inferred from experiment; IAGP association of genotype and phenotype; IEP expression pattern; IMP mutant phenotype; ISO sequence orthology

Increase in constituent cells in the PROSTATE, leading to enlargement of the organ (hypertrophy) and adverse impact on the lower urinary tract function. This can be caused by increased rate of cell proliferation, reduced rate of cell death, or both.

Genes annotated directly (35):
- AR (androgen receptor): treatment, ISO PMID:22430536; ISO PMID:24872436
- ATF4 (activating transcription factor 4): ISO PMID:28988820
- BAD (BCL2 associated agonist of cell death): IEP PMID:11781193
- CASP1 (caspase 1): IEP PMID:16333955
- CASP6 (caspase 6): IEP PMID:15507514
- CCNB1 (cyclin B1): ISO PMID:12670908
- CDK4 (cyclin dependent kinase 4): ISO PMID:17962342
- CFTR (CF transmembrane conductance regulator): IEP PMID:25546515
- CLU (clusterin): ISO PMID:19443575
- ESR1 (estrogen receptor 1): treatment, ISO PMID:24872436
- ESR2 (estrogen receptor 2): treatment, ISO PMID:17068134
- FADD (Fas associated via death domain): treatment, ISO PMID:27441629
- FGF7 (fibroblast growth factor 7): EXP from CTD PMID:14999240; IEP PMID:11482780; ISO PMID:9000125
- FGF8 (fibroblast growth factor 8): IEP PMID:10343609
- GHRH (growth hormone releasing hormone): treatment, ISO PMID:21321192; ISO PMID:22341819
- GNRH1 (gonadotropin releasing hormone 1): treatment, ISO PMID:22341819
- GSTP1 (glutathione S-transferase pi 1): treatment, ISO PMID:24205794
- IGF1R (insulin like growth factor 1 receptor): IEP PMID:9215294
- IL13 (interleukin 13): ISO PMID:20945403
- IL3 (interleukin 3): ISO PMID:20945403
- IL5 (interleukin 5): treatment, ISO PMID:20945403
- KDR (kinase insert domain receptor): ISO PMID:15999482
- KLK3 (kallikrein related peptidase 3): EXP from CTD PMID:21128595
- MYC (MYC proto-oncogene, bHLH transcription factor): treatment, ISO PMID:22684563
- NME2 (NME/NM23 nucleoside diphosphate kinase 2): IEP PMID:7693635
- PDGFB (platelet derived growth factor subunit B): IMP PMID:22689130
- PDGFD (platelet derived growth factor D): disease progression, IMP PMID:22689130
- PRL (prolactin): EXP from CTD PMID:2208075
- PTEN (phosphatase and tensin homolog): ISO PMID:11175795
- PTGS2 (prostaglandin-endoperoxide synthase 2): IEP PMID:25546515
- RELA (RELA proto-oncogene, NF-kB subunit): IEP PMID:25546515
- SRD5A1 (steroid 5 alpha-reductase 1): severity, IAGP PMID:15136785
- SRD5A2 (steroid 5 alpha-reductase 2): EXP from CTD PMID:20823678
- TMPRSS2 (transmembrane serine protease 2): IEP PMID:18338334
- TP73 (tumor protein p73): IEP PMID:15492805

Shown not to apply (1):
- FGF7 : no association, IEP PMID:9285567

Identifier: DOID:11132
Synonyms: benign prostatic hyperplasia; benign prostatic hypertrophy; prostatic hyperplasia
Parent terms: is a prostate disease
